Organism: Bos taurus
Source: Gene Ontology annotations
Aspect: biological process
Evidence codes: IBA biological aspect of ancestor; IEA electronic annotation

Genes annotated directly (2):
- NR3C1 (nuclear receptor subfamily 3 group C member 1): involved in, IEA
- VPS54 (VPS54 subunit of GARP complex): involved in, IEA

Genes annotated directly: involved in, IBA (13):
- GRID2 (glutamate ionotropic receptor delta type subunit 2)
- GRIN3A (glutamate ionotropic receptor NMDA type subunit 3A)
- NAPA (NSF attachment protein alpha)
- GRIA2 (glutamate ionotropic receptor AMPA type subunit 2)
- GRIK4 (glutamate ionotropic receptor kainate type subunit 4)
- GRIN3B (glutamate ionotropic receptor NMDA type subunit 3B)
- GRIN2D (glutamate ionotropic receptor NMDA type subunit 2D)
- SLC17A6 (solute carrier family 17 member 6)
- NAPB (NSF attachment protein beta)
- GRIA3 (glutamate ionotropic receptor AMPA type subunit 3)
- SLC17A7 (solute carrier family 17 member 7)
- GRIN2B (glutamate ionotropic receptor NMDA type subunit 2B)
- GRIN2C (glutamate ionotropic receptor NMDA type subunit 2C)

GO term: synaptic transmission, glutamatergic
The vesicular release of glutamate from a presynapse, across a chemical synapse, the subsequent activation of glutamate receptors at the postsynapse of a target cell (neuron, muscle, or secretory cell) and the effects of this activation on the postsynaptic membrane potential and ionic composition of the postsynaptic cytosol. This process encompasses both spontaneous and evoked release of neurotransmitter and all parts of synaptic vesicle exocytosis. Evoked transmission starts with the arrival of an action potential at the presynapse.
Identifier: GO:0035249
Synonyms: glutamatergic synaptic transmission
Parent terms: is a chemical synaptic transmission
